# T cell, Adrenal gland

Organism: Mus musculus
Source: CellMarker 2.0
Tissue: Adrenal gland
Condition: normal

Marker genes (5):
- Cd3e (CD3 antigen, epsilon polypeptide): experiment (PMID 34493726)
- Hcst (hematopoietic cell signal transducer): experiment (PMID 34493726)
- Trac (T cell receptor alpha constant): experiment (PMID 34493726)
- Trbc1 (T cell receptor beta, constant region 1): experiment (PMID 34493726)
- Trbc2 (T cell receptor beta, constant 2): experiment (PMID 34493726)

Cell Ontology: CL:0000084
Papers: Single-nuclei transcriptomes from human adrenal gland reveal distinct cellular identities of low and high-risk neuroblastoma tumors. Nature communications 2021 (PMID 34493726)
